GO term: UDP-galactose biosynthetic process
Species: Candida dubliniensis CD36
Database: Gene Ontology annotations
Description: The chemical reactions and pathways resulting in the formation of UDP-D-galactose, a substance composed of D-galactose in glycosidic linkage with guanosine diphosphate.
Identifier: GO:0052574
Synonyms: UDP-alpha-D-galactose biosynthesis; UDP-D-galactopyranose biosynthesis; UDP-D-galactopyranose biosynthetic process; UDP-D-galactose biosynthesis; UDP-D-galactose biosynthetic process; UDP-galactose biosynthesis
Parent terms: is a nucleotide-sugar biosynthetic process; is a UDP-D-galactose metabolic process
Aspect: biological process
Evidence codes: IEA electronic annotation

Genes annotated directly (2):
- GAL10 (bifunctional UDP-glucose 4-epimerase/aldose 1-epimerase): acts upstream of or within, IEA
- GAL7 (UDP-glucose:hexose-1-phosphate uridylyltransferase): acts upstream of or within, IEA
